respiratory growth: absent (glycerol)
Nakaseomyces glabratus CBS 138, Candida Genome Database phenotype annotations

Parent terms: is a respiratory growth: absent

Genes whose perturbation gives this phenotype (1):
- PGS1 (CDP-diacylglycerol--glycerol-3-phosphate 3-phosphatidyltransferase): null, haploid, classical genetics, synthetic medium PMID:18343926
